5'-3' RNA polymerase activity
Saccharomyces cerevisiae S288C, Gene Ontology annotations

Catalysis of the reaction: nucleoside triphosphate + RNA(n) = diphosphate + RNA(n+1); the synthesis of RNA from ribonucleotide triphosphates in the presence of a nucleic acid template, via extension of the 3'-end.

Identifier: GO:0034062
Parent terms: is a RNA polymerase activity
Child terms with annotated genes: DNA-directed RNA polymerase activity (32); RNA-directed RNA polymerase activity (12)
Aspect: molecular function
Evidence codes: EXP inferred from experiment; IEA electronic annotation; NAS non-traceable author statement

Genes annotated directly (2):
- RPA135 (DNA-directed RNA polymerase I core subunit RPA135): enables, EXP PMID:18160037; EXP PMID:24153182; EXP PMID:24153184; IEA
- RPA190 (DNA-directed RNA polymerase I core subunit RPA190): enables, EXP PMID:24153182; IEA

Genes annotated directly: enables, IEA (5):
- RET1 (DNA-directed RNA polymerase III core subunit RET1)
- RPB2 (DNA-directed RNA polymerase II core subunit RPB2)
- RPO21 (DNA-directed RNA polymerase II core subunit RPO21)
- RPO31 (DNA-directed RNA polymerase III core subunit RPO31)
- RPO41 (DNA-directed RNA polymerase)

Complexes and other annotated entities (3):
- TRAMP complex variant 4-2: enables, NAS PMID:32561742
- TRAMP complex variant 4-1: enables, NAS PMID:32561742
- TRAMP complex variant 5-1: enables, NAS PMID:32561742

Further genes annotated to more specific terms (27):
RPA43, RPB9, PRI2, PRI1, RPC37, RPC40, RPB5, RPC10, RPC31, RPB3, RPB10, RPC11, RPO26, RPC17, RPA49, RPC82, RPB7, RPB11, RPA34, RPA12, RPB4, RPC25, RPB8, RPC19, RPA14,
RPC34, RPC53
